# positive regulation of transcription by RNA polymerase II (GO:0045944)

Organism: Drosophila melanogaster
Source: FlyEnrichr library GO Biological Process GeneRIF Predicted zscore
Set type: genes predicted for the term from their co-expression with genes already linked to it

Genes (35):
Kebab, Dcp-1, asun, SuUR, Kdm4A, Cdc6, slx1, Cbl, asl, borr, pea, HP4, Dref, cav, His2Av, Snr1, Spc25, ix, Gas41, ZIPIC, Sbp2, Hmr, mtTFB2, Su(H), Cdk1,
san, FLASH, HDAC1, Grip75, holn1, fzy, CSN8, YL-1, PQBP1, MRG15
